Organism: Bos taurus
Source: Gene Ontology annotations
Aspect: molecular function
Evidence codes: IEA electronic annotation; ISS sequence or structural similarity

Genes annotated directly (1):
- JMJD6: enables, ISS

Genes annotated directly: enables, IEA (8):
LOC132344466, KDM4A, PHF2, PHF8, KDM4B, LOC524768, KDM6A, KDM1A

Further genes annotated to more specific terms (19):
HR, JMJD1C, KDM1B, KDM2A, KDM2B, KDM3A, KDM3B, KDM4C, KDM5A, KDM5B, KDM5C, KDM6B, KDM7A, KDM8, RAD23A, RAD23B, RIOX1, RIOX2, RSBN1

GO term: histone demethylase activity
Catalysis of the removal of a methyl group from a histone.
Identifier: GO:0032452
Parent terms: is a protein demethylase activity; is a histone modifying activity
Child terms with annotated genes: histone H3 demethylase activity (25); histone H4 demethylase activity (6)
